Advanced Malignant Solid Neoplasm
Homo sapiens, Harmonizome dataset DisGeNET Gene-Disease Associations

Link: https://www.disgenet.org/browser/0/1/0/C4329281
Set type: disease
Association: gene-disease associations curated from genetic association studies
Measurement: genetic association by data aggregation from genome-wide association and other genetic association studies

Genes (7):
CGA DCT DRD2 HSPA4 KDR PMEL RANBP2
